# Neuralgia

Organism: Homo sapiens
Source: Rat Genome Database disease ontology annotations
Evidence codes: EXP inferred from experiment; IAGP association of genotype and phenotype; IMP mutant phenotype; ISO sequence orthology

Intense or aching pain that occurs along the course or distribution of a peripheral or cranial nerve.

Genes annotated directly (57):
- GRM5 (glutamate metabotropic receptor 5): EXP from CTD PMID:19840219
- TNF (tumor necrosis factor): EXP from CTD PMID:20846523
- HTR1A (5-hydroxytryptamine receptor 1A): ISO PMID:31045847
- NFATC4 (nuclear factor of activated T cells 4): treatment, ISO PMID:23386250
- TLR4 (toll like receptor 4): ISO PMID:15145554
- ADRA2C (adrenoceptor alpha 2C): ISO PMID:12946573
- NTRK1 (neurotrophic receptor tyrosine kinase 1): EXP from CTD PMID:18400411
- IL12B (interleukin 12B): EXP from CTD PMID:31432094
- GJA1 (gap junction protein alpha 1): ISO PMID:22951907
- AQP9 (aquaporin 9): ameliorates, ISO PMID:31746418
- MIR154 (microRNA 154): ISO PMID:31746418
- FOXP3 (forkhead box P3): ISO PMID:30858084 | treatment, ISO PMID:30858084
- DRD2 (dopamine receptor D2): ISO PMID:22171983; ISO PMID:22902996
- FGA (fibrinogen alpha chain): IAGP from ClinVar PMID:25741868
- AGER (advanced glycosylation end-product specific receptor): EXP from CTD PMID:25014009
- NFATC1 (nuclear factor of activated T cells 1): ISO PMID:23386250
- TGFB1 (transforming growth factor beta 1): treatment, ISO PMID:24979268
- MIR135B (microRNA 135b): EXP from CTD PMID:31432094
- HNRNPU (heterogeneous nuclear ribonucleoprotein U): IAGP from ClinVar PMID:22678713
- SCN9A (sodium voltage-gated channel alpha subunit 9): EXP from CTD PMID:19557861
- HMGB1 (high mobility group box 1): EXP from CTD PMID:25014009
- TNFSF8 (TNF superfamily member 8): EXP from CTD PMID:31432094
- IL10RA (interleukin 10 receptor subunit alpha): treatment, ISO PMID:29084866
- CTSS (cathepsin S): ISO PMID:17551020; ISO PMID:18700000
- CYP17A1 (cytochrome P450 family 17 subfamily A member 1): EXP from CTD PMID:17720801
- KDR (kinase insert domain receptor): ISO PMID:20705122
- NOS1 (nitric oxide synthase 1): treatment, ISO PMID:23342771
- CXCR4 (C-X-C motif chemokine receptor 4): EXP from CTD PMID:17292584
- CFL1 (cofilin 1): treatment, ISO PMID:27216618
- CD14 (CD14 molecule): ISO PMID:15145554
- TAC1 (tachykinin precursor 1): EXP from CTD PMID:18400411
- IL10 (interleukin 10): ISO PMID:16949747 | treatment, IMP PMID:24077211; ISO PMID:25078297; ISO PMID:29084866
- SRC (SRC proto-oncogene, non-receptor tyrosine kinase): treatment, ISO PMID:33746000
- SOCS1 (suppressor of cytokine signaling 1): treatment, ISO PMID:27059231
- GAL (galanin and GMAP prepropeptide): EXP from CTD PMID:18400411
- MIR208A (microRNA 208a): EXP from CTD PMID:31432094
- GCH1 (GTP cyclohydrolase 1): treatment, ISO PMID:19922668
- POMC (proopiomelanocortin): treatment, ISO PMID:23624847
- HTR2C (5-hydroxytryptamine receptor 2C): EXP from CTD PMID:28011743
- GRK2 (G protein-coupled receptor kinase 2): treatment, ISO PMID:24216329
- MIR223 (microRNA 223): treatment, ISO PMID:28580822
- GFRA1 (GDNF family receptor alpha 1): EXP from CTD PMID:18400411
- GRK1 (G protein-coupled receptor kinase 1): EXP from CTD PMID:31432094
- CACNA2D1 (calcium voltage-gated channel auxiliary subunit alpha2delta 1): EXP from CTD PMID:17442347
- ADRA2A (adrenoceptor alpha 2A): ISO PMID:12946573
- ITGAM (integrin subunit alpha M): ISO PMID:15145554
- DRD1 (dopamine receptor D1): ISO PMID:22171983
- MIR221 (microRNA 221): treatment, ISO PMID:27059231
- PRKG1 (protein kinase cGMP-dependent 1): EXP from CTD PMID:30152261
- HSP90AA1 (heat shock protein 90 alpha family class A member 1): treatment, ISO PMID:39395636
- OPRM1 (opioid receptor mu 1): EXP from CTD PMID:14718584
- MIR135A2 (microRNA 135a-2): ISO from CTD PMID:31432094
- P2RY12 (purinergic receptor P2Y12): ISO PMID:20665560
- CXCR2 (C-X-C motif chemokine receptor 2): EXP from CTD PMID:31432094
- CTSZ (cathepsin Z): ISO PMID:18700000
- SPG11 (SPG11 vesicle trafficking associated, spatacsin): IAGP from ClinVar PMID:17322883
- SCN10A (sodium voltage-gated channel alpha subunit 10): EXP from CTD PMID:18400411

Further genes annotated to more specific terms (6):
NTRK2, CXCL8, BLOC1S2, TNFRSF1B, SEPTIN9, SCN8A

Identifier: DOID:9005968
Synonyms: atypical neuralgia; Iliohypogastric Nerve Neuralgia; Ilioinguinal Neuralgia; Ilioinguinal Neuralgias; Nerve Pain; Neuralgias
Parent terms: is a peripheral nervous system disease; is a Pain
Child terms with annotated genes: amyotrophic neuralgia (1); Postherpetic Neuralgia (4); Sciatica (2)
